Organism: Homo sapiens
Source: Harmonizome dataset Pathway Commons Protein-Protein Interactions
Set type: interacting protein
Association: protein-protein associations from low-throughput or high-throughput protein-protein interaction data
Measurement: association by data aggregation

Genes (319):
ABCA1, ABCA9, ABCB1, ABRA, ACACA, ACACB, ACTC1, ADAMTS20, ADNP, AGK, AGPAT1, AHNAK, AHNAK2, AIFM2, AJAP1, ALPK3, ANLN, AP4B1, ARFGAP1, ARG1, ARID4B, ARID5B, ATM, ATP5F1C, ATP5PO,
ATP6V1D, BAHCC1, BICRA, BPTF, BRD10, BRWD1, BUB1, C4A, CACNA1G, CALCOCO2, CALD1, CAVIN3, CBFB, CCM2L, CDC26, CDC42EP1, CDK5RAP2, CDV3, CENPV, CEP170, CEP55, CFAP91, CFL1, CHAF1B, CKAP4,
CLEC11A, CLSTN1, CNOT11, CNOT4, CNTN5, CPSF2, CROCC, CSF1, CSMD2, CTBP1, CTR9, CYBA, CYP2U1, DACT1, DDX24, DDX47, DDX51, DENND3, DENND6B, DHX58, DIP2B, DIRAS2, DNAH8, DNAJB12, DPM1,
DUSP15, DYNC1LI1, DYNLRB1, EHHADH, ELFN1, EP400, EPC1, ERBIN, ERP44, ETV3, ETV6, EXOSC1, FAF2, FAM117B, FANCM, FASTKD1, FERMT3, FLNA, FN1, FOSL2, FOXC2, FRMPD4, FZD10, FZR1, GABRR1,
GEMIN5, GFPT1, GPR158, GSK3B, GTF3C4, H1-1, H2AC4, H2AZ1, H2BC14, H3-3A, HADHB, HCFC2, HIRA, HK1, HNRNPC, HOXA10, HOXB5, HSD17B4, HSPB1, IGF2BP2, IL16, IL1B, IMMT, INSM1, ITGAL,
JUN, KALRN, KANK2, KARS1, KCNG3, KIAA0319, KIF12, KIF20B, KLF10, KMT2A, LBX2, LCN12, LGALS1, LGALS7B, LIMS1, LOX, LRP1B, LUZP1, MAGEB10, MAGI1, MAP1A, MAP3K1, MAP3K5, MAP3K7, MAP7D1,
MAST4, MATN4, MAX, MCF2L2, MCM4, MCTP2, MED12L, MFHAS1, MIB1, MIDEAS, MLH1, MRGBP, MRPL14, MRTFA, MTRF1, MUC3A, MUC5AC, MYC, MYO18A, MYO1D, NAIP, NAV3, NCOR1, NCOR2, NFIL3,
NOMO2, NPC1L1, NPR1, NPTX2, NRDC, NUP98, OBSCN, OPHN1, OTUD4, PADI2, PALD1, PCBP2, PDHA2, PDLIM4, PDS5B, PFDN2, PGD, PHF20, PHF6, PITX2, PKM, PLA2G4A, PLEKHH1, PLOD2, PML,
POLG, POLR3A, POP4, PPA2, PPIP5K2, PPP2R3B, PREX2, PRG4, PRKAR1B, PRR11, PRRC2A, PSMA3, PSMC1, PSMD2, PTBP1, QPCTL, RAB11FIP5, RAD50, RAG1, RALGAPA1, RASSF8, RBFA, RBFOX2, RBM10, RBM39,
RFX7, RIMS2, RPL26L1, RPP30, RPRD2, RPS16, RPS2, RPS21, RPS27L, RRM1, RRP1B, RUNX1, RUNX2, SACS, SAMD9L, SBNO2, SDF4, SDHA, SEC11C, SERPINH1, SETX, SGO2, SH3RF1, SHANK2, SHE,
SIPA1L3, SLC25A10, SMARCA5, SMC6, SMTN, SMYD4, SNRPD2, SNRPF, SNX19, SPATA31H1, SQOR, ST6GALNAC6, SUCLG1, SUCLG2, SUV39H1, SYNE1, TAF2, TBL2, TDG, TENM2, TEX2, TMEM131L, TMPRSS11A, TNFRSF18, TNPO1,
TNR, TNS2, TPH1, TPP1, TRABD2A, TRAK1, TRAP1, TRPM1, TRRAP, TSC22D4, TUBA4A, TUBB3, TUBB6, TUFM, TXN, UBA1, UBA52, UBC, UBTF, UQCRFS1, USP10, USP36, USP48, WDFY3, WIPF1,
XKRX, XYLT1, YAF2, YWHAB, YWHAG, YWHAH, YWHAQ, ZBTB18, ZBTB40, ZC3H18, ZC3H7B, ZFHX3, ZNF106, ZNF354B, ZNF541, ZNF586, ZNF703, ZNF740, ZZEF1

Gene set: FRMD6
FERM domain containing 6.  (NCBI Entrez Gene Database, 122786)
Link: http://www.ncbi.nlm.nih.gov/gene/122786
